Organism: Mus musculus
Source: miEAA, NPInter mature

microRNAs (20):
mmu-miR-449c-5p mmu-miR-31-5p mmu-miR-146b-5p mmu-miR-1192 mmu-miR-34c-5p mmu-miR-449b mmu-miR-449a-5p mmu-miR-185-5p mmu-miR-34b-5p mmu-miR-370-3p mmu-miR-582-5p mmu-miR-144-3p mmu-miR-1193-3p mmu-miR-495-3p mmu-miR-141-3p mmu-miR-6240 mmu-miR-30d-5p mmu-miR-200a-3p mmu-miR-802-5p mmu-miR-146a-5p

microRNA set: NONMMUG041429
